Ulnar deviation of the wrist
Homo sapiens, Enrichr library DisGeNET

Set type: genes associated with a disease
Resource: https://www.disgenet.org

Genes (10):
- ASXL1 (ASXL transcriptional regulator 1)
- COMP (cartilage oligomeric matrix protein)
- GALNS (galactosamine (N-acetyl)-6-sulfatase)
- GLB1 (galactosidase beta 1)
- MYH3 (myosin heavy chain 3)
- NALCN (sodium leak channel, non-selective)
- PAX3 (paired box 3)
- TNNI2 (troponin I2, fast skeletal type)
- TNNT3 (troponin T3, fast skeletal type)
- TPM2 (tropomyosin 2)
